Organism: Mus musculus
Source: Mouse Genome Informatics, Mammalian Phenotype annotations of single-gene genotypes

Genes whose perturbation gives this phenotype (28):
- Ackr1 (atypical chemokine receptor 1): Ackr1<tm1Scp>/Ackr1<tm1Scp> PMID:20643340
- Ackr4 (atypical chemokine receptor 4): Ackr4<tm1.1Rjbn>/Ackr4<tm1.1Rjbn> PMID:20562329
- Asah1 (N-acylsphingosine amidohydrolase 1): Asah1<tm1Medin>/Asah1<tm1Medin> PMID:23681708
- Ccr1 (C-C motif chemokine receptor 1): Ccr1<tm1Cge>/Ccr1<tm1Cge> PMID:15557190
- Cd44 (CD44 antigen): Cd44<tm1Mak>/Cd44<tm1Mak> PMID:19901064
- Cxcl5 (C-X-C motif chemokine ligand 5): Cxcl5<tm1Gscw>/Cxcl5<tm1Gscw> PMID:20643340
- Cybb (cytochrome b-245, beta polypeptide): Cybb<tm1Din>/Cybb<tm1Din> PMID:27096368
- Gpr21 (G protein-coupled receptor 21): Gpr21<tm1Dgen>/Gpr21<tm1Dgen> PMID:22155242
- Ifngr1 (interferon gamma receptor 1): Ifngr1<tm1Agt>/Ifngr1<tm1Agt> PMID:19734231
- Il18bp (interleukin 18 binding protein): Il18bp<tm1.1(KOMP)Vlcg>/Il18bp<tm1.1(KOMP)Vlcg> PMID:29295842
- Lyn (Lyn proto-oncogene, Src family tyrosine kinase): Lyn<tm1Sor>/Lyn<tm1Sor> PMID:23940344
- Mpl (Mpl proto-oncogene, thrombopoietin receptor): Mpl<tm1Wsa>/Mpl<tm1Wsa> PMID:20643340
- Nlrp3 (NLR family, pyrin domain containing 3): Nlrp3<tm3.1Hhf>/Nlrp3<+> PMID:22558291
- Pglyrp2 (peptidoglycan recognition protein 2): Pglyrp2<tm1Rdz>/Pglyrp2<tm1Rdz> PMID:19218085
- Pip4k2c (phosphatidylinositol-5-phosphate 4-kinase, type II, gamma): Pip4k2c<tm1b(KOMP)Wtsi>/Pip4k2c<tm1b(KOMP)Wtsi> PMID:27313209
- Ptpn6 (protein tyrosine phosphatase, non-receptor type 6): Ptpn6<me-B2>/Ptpn6<me-B2> PMID:21435452
- Rubcn (RUN domain and cysteine-rich domain containing, Beclin 1-interacting protein): Rubcn<em1Dgre>/Rubcn<em1Dgre> PMID:27096368
- Selenok (selenoprotein K): Selenok<tm1.2Itl>/Selenok<tm1.2Itl> PMID:21220695
- Slc6a14 (solute carrier family 6 (neurotransmitter transporter), member 14): Slc6a14<tm1Gana>/Slc6a14<tm1Gana> PMID:26173258
- Smpdl3b (sphingomyelin phosphodiesterase, acid-like 3B): Smpdl3b<tm1a(EUCOMM)Wtsi>/Smpdl3b<tm1a(EUCOMM)Wtsi> PMID:26095358
- Snx8 (sorting nexin 8): Snx8<tm1Hbsh>/Snx8<tm1Hbsh> PMID:29180417
- Sros1 (non-coding RNA suppressor of Stat1): Sros1<em1Caox>/Sros1<em1Caox> PMID:31740800
- Timd4 (T cell immunoglobulin and mucin domain containing 4): Timd4<tm1Kuch>/Timd4<tm1Kuch> PMID:27096368
- Tnf (tumor necrosis factor): Tnf<tm2Gkl>/Tnf<+> PMID:23977107
- Trim8 (tripartite motif-containing 8): Trim8<tm1Hbsh>/Trim8<tm1Hbsh> PMID:28747347
- Usp20 (ubiquitin specific peptidase 20): Usp20<em1Dalin>/Usp20<em1Dalin> PMID:30814308
- Zc3h12a (zinc finger CCCH type containing 12A): Zc3h12a<tm1Fum>/Zc3h12a<tm1Fum> PMID:21115689
- Zfpm1 (zinc finger protein, multitype 1): Zfpm1<tm1.1Geab>/Zfpm1<tm1.1Geab> PMID:20643340

Further genes annotated to more specific terms (5):
Zcchc3, Pld4, Cav1, Ptgs2os, Xaf1

Phenotype: abnormal circulating chemokine level
deviation from the normal levels of any of the class of pro-inflammatory cytokines that attract and activate leukocytes in the circulation
Identifier: MP:0010209
Parent terms: is a abnormal chemokine level; is a abnormal circulating cytokine level
Child terms with annotated genes: increased circulating chemokine level (4); decreased circulating chemokine level (4); abnormal circulating CXCL10 level (7); abnormal circulating CCL3 level (1)
